Compound: PD232822
Species: Homo sapiens
Database: Probes & Drugs

Targets (4):
- ALDH1A1 (aldehyde dehydrogenase 1 family member A1): biochemical pActivity 4.55
- GAA (alpha glucosidase): biochemical pActivity 4.25
- HPGD (15-hydroxyprostaglandin dehydrogenase): biochemical pActivity 4.6
- KDM4E (lysine demethylase 4E): biochemical pActivity 4.45
